# ZUO1

Organism: Saccharomyces cerevisiae
Source: YeastEnrichr library PPI Hubs BioGRID 2018
Set type: interaction partners of the named gene

Genes (69):
NAB2 ILS1 RPN10 RPS13 TOM1 BFR1 RPS4A RPS11A PAT1 TIF4631 BUD14 ESP1 TMA46 CPR6 SSZ1 SAM50 RPL27A NMD3 GPD2 HYP2 GIS2 RPL12A ARB1 RPS21A ECM1
KIN3 CMR1 AMN1 RPL31B LYS4 IES1 RPS7A RPL31A TMA108 RPS5 PKP2 SKI3 CIC1 TGL5 SRO9 ASC1 MIS1 UBC RPS3 SSB2 RPL30 SGD1 RPL8A YPT6 SSB1
RPL24A PXA2 RPL16A SCP160 PDR1 HSP104 DHH1 BLM10 MET4 RVB1 RPL25 PUF3 MMS22 RPL3 RPN11 EGD1 SOK1 SBP1 TPK3
